Organism: Homo sapiens
Source: Enrichr library DisGeNET
Set type: genes associated with a disease
Resource: https://www.disgenet.org

Genes (9):
- KISS1 (KiSS-1 metastasis suppressor)
- CSHL1 (chorionic somatomammotropin hormone like 1)
- KISS1R (KISS1 receptor)
- GNRHR (gonadotropin releasing hormone receptor)
- IRF6 (interferon regulatory factor 6)
- TACR3 (tachykinin receptor 3)
- GNRH1 (gonadotropin releasing hormone 1)
- NR5A1 (nuclear receptor subfamily 5 group A member 1)
- GHRH (growth hormone releasing hormone)

Gene set: Idiopathic growth hormone deficiency
